# PDZ domain binding (GO:0030165)

Organism: Rattus norvegicus
Source: miEAA, GO Annotations indirect mature

microRNAs (14):
- rno-miR-144-3p
- rno-miR-1-3p
- rno-miR-181a-5p
- rno-miR-21-5p
- rno-miR-216a-5p
- rno-miR-30e-5p
- rno-miR-351-5p
- rno-miR-132-3p
- rno-miR-34a-5p
- rno-miR-26a-5p
- rno-miR-21-3p
- rno-miR-212-3p
- rno-miR-26b-5p
- rno-miR-133a-3p
